Venous cells, Lung
Mus musculus, singleCellBase

Papers: Epithelial Vegfa Specifies a Distinct Endothelial Population in the Mouse Lung
Tissue: Lung

Markers, PMID 32059772 (1):
- Nr2f2 (nuclear receptor subfamily 2, group F, member 2)
